Organism: Homo sapiens
Source: GenCC gene-disease validity submissions

Genes (1):
- PDE6H (phosphodiesterase 6H): limited (autosomal recessive, Ambry Genetics); strong (autosomal recessive, Labcorp Genetics (formerly Invitae)) PMID:22901948 PMID:25739440; strong (autosomal recessive, G2P) PMID:15629837 PMID:22901948; strong (autosomal recessive, PanelApp Australia) PMID:22901948

Disease: achromatopsia 6
Identifier: MONDO:0012398
